# negative regulation of mesenchymal to epithelial transition involved in metanephros morphogenesis

Organism: Rattus norvegicus
Source: Gene Ontology annotations
Aspect: biological process
Evidence codes: IMP mutant phenotype; ISO sequence orthology

Any process that decreases the rate, frequency or extent of the transition where a mesenchymal cell establishes apical/basolateral polarity,forms intercellular adhesive junctions, synthesizes basement membrane components and becomes an epithelial cell that will contribute to the shaping of the metanephros.

Genes annotated directly (3):
- Cited1 (Cbp/p300 interacting transactivator with ED-rich tail 1): involved in, IMP PMID:15843474
- Ctnnb1 (catenin beta 1): acts upstream of or within, ISO
- Sall1 (spalt-like transcription factor 1): acts upstream of or within, ISO

Identifier: GO:0003340
Parent terms: is a regulation of mesenchymal to epithelial transition involved in metanephros morphogenesis; is a negative regulation of epithelial cell differentiation involved in kidney development
Regulates: negatively regulates mesenchymal to epithelial transition involved in metanephros morphogenesis
